Organism: Mus musculus
Source: Mouse Genome Informatics, Mammalian Phenotype annotations of single-gene genotypes
Further genes annotated only to more specific terms: 375

Genes whose perturbation gives this phenotype (8):
- Kcna1 (potassium voltage-gated channel, shaker-related subfamily, member 1): Kcna1<mceph>/Kcna1<mceph> PMID:8995755
- Dyrk1a (dual-specificity tyrosine phosphorylation regulated kinase 1a): Dyrk1a<tm1Mla>/Dyrk1a<+> PMID:22293606
- Kdm4b (lysine (K)-specific demethylase 4B): Kdm4b<tm1a(EUCOMM)Wtsi>/Kdm4b<+> PMID:33232677
- Fbxw8 (F-box and WD-40 domain protein 8): Fbxw8<Gt(RRT057)Byg>/Fbxw8<Gt(RRT057)Byg> PMID:17998335
- Efna5 (ephrin A5): Efna5<tm1Ddmo>/Efna5<tm1Ddmo> PMID:11089974
- Hmga2 (high mobility group AT-hook 2): Hmga2<pg-Tg40ACha>/Hmga2<pg-Tg40ACha> PMID:7958830; Hmga2<pg-Tg40ACha>/Hmga2<+> PMID:7958830
- Plcb1 (phospholipase C, beta 1): Plcb1<Tg(LGB)56Mbal>/Plcb1<Tg(LGB)56Mbal> PMID:15474310
- Hfe (homeostatic iron regulator): Hfe<tm2Sly>/Hfe<tm2Sly> PMID:24439478

Phenotype: abnormal brain size
deviation from the average range of brain size for an organism
Identifier: MP:0000771
Synonyms: brain size abnormalities
Parent terms: is a abnormal brain morphology
Child terms with annotated genes: decreased brain size (299); increased brain size (88); abnormal midbrain size (30); abnormal forebrain size (51); abnormal hindbrain size (13); abnormal brain weight (153)
